# Pituitary

Organism: Homo sapiens
Source: Enrichr library Human Gene Atlas
Set type: genes expressed above or below average in a tissue or tissue sample
Resource: http://biogps.org/downloads/

Genes (84):
NNAT, DIRAS3, ELAPOR1, TUSC3, SIX2, COL22A1, EFNA5, RPS28, GH2, CDRT4, SIX1, SMIM8, PCSK1N, TCEAL5, GNAS, CES4A, CUL5, AGO3, RSPH1, HTATSF1, LOC100287008, GHRHR, POMC, FSHB, FRS2,
EEF2KMT, NAALAD2, C1GALT1C1, IFT46, PEG10, CSHL1, DLK1, ERLEC1, BAIAP3, SAR1A, JMJD4, HNRNPUL2, DYNC2H1, ZCCHC12, MYO15A, GPC4, GNRHR, ARL1, POU1F1, GLT8D1, FICD, LHB, LDAH, TBC1D8B, OCRL,
IFT27, GOLGA2, LRP6, U2AF2, RP13-102H20.1, ARMCX2, GAL, CGA, LOC100129503, EFNA3, IGSF1, ZNF428, LIMK1, TTC3, TMEM39A, CHST8, TCEAL3, TRGV5, CSH2, HACD3, TSHB, PRL, PLD3, ARHGEF38, KLHDC10,
DRD2, RNF25, LONP2, CHGB, SIX6, TBX19, GH1, C6orf15, TCTN1
